PD047589
Homo sapiens, Probes & Drugs

Targets (4):
- HTR1A (5-hydroxytryptamine receptor 1A): biochemical pActivity 8.37
- HTR2A (5-hydroxytryptamine receptor 2A): biochemical pActivity 9.32; cellular pActivity 8.44
- HTR2B (5-hydroxytryptamine receptor 2B): biochemical pActivity 8.8
- HTR2C (5-hydroxytryptamine receptor 2C): biochemical pActivity 9.52
